GO term: Atg1/ULK1 kinase complex
Species: Xenopus laevis
Database: Gene Ontology annotations
Description: A protein complex consisting of Atg1 (or Atg1 homologs e.g. ULK1, ULK2 in mammals) and Atg13 along with other proteins that regulate its function (e.g. Atg17 in yeast or RB1CC1(FIP200) in mammals). This complex has serine/threonine protein kinase activity and is involved in autophagosome formation.
Identifier: GO:1990316
Synonyms: ATG1 kinase complex; ATG1-ATG13 complex; ATG1/ULK1 signaling complex; Atg1p signalling complex; autophagy-initiation complex; ULK complex
Parent terms: is a serine/threonine protein kinase complex; part of cytoplasm
Aspect: cellular component
Evidence codes: IEA electronic annotation

Genes annotated directly: part of, IEA (4):
atg13.L, atg13.S, rb1cc1.L, rb1cc1.S
